lipid phosphorylation
Homo sapiens, Harmonizome dataset GO Biological Process Annotations 2025

The process of introducing one or more phosphate groups into a lipid, any member of a group of substances soluble in lipid solvents but only sparingly soluble in aqueous solvents. (Gene Ontology, GO_0046834)

Link: http://amigo.geneontology.org/amigo/term/GO:0046834
Set type: biological process
Association: gene-biological process associations from curated gene annotations
Measurement: association by literature curation

Genes (9):
DGKH, DGKA, DGKQ, DGKZ, DGKI, DGKE, DGKG, DGKD, DGKB
